# hypogonadotropic hypogonadism 8 with or without anosmia

Organism: Homo sapiens
Source: Alliance of Genome Resources disease annotations
Evidence codes: IAGP association of genotype and phenotype; IEA electronic annotation

A hypogonadotropic hypogonadism that has material basis in homozygous or compound heterozygous mutation in the KISS1R gene on chromosome 19p13, sometimes in association with mutation in other genes.

Associated genes (1):
- KISS1R (KISS1 receptor): implicated, IAGP | implicated via orthology, IEA based on Kiss1r (Mmu)

Identifier: DOID:0090074
Synonyms: HH8
Parent terms: is a autosomal recessive disease; is a hypogonadotropic hypogonadism; is a Olfaction Disorders
